GO term: positive regulation of mitotic sister chromatid separation
Species: Nakaseomyces glabratus CBS 138
Database: Gene Ontology annotations
Description: Any process that activates or increases the frequency, rate or extent of mitotic sister chromatid separation.
Identifier: GO:1901970
Synonyms: activation of mitotic sister chromatid resolution; activation of sister chromatid separation during mitosis; positive regulation of mitotic sister chromatid resolution; positive regulation of sister chromatid separation during mitosis; up regulation of mitotic sister chromatid resolution; up regulation of mitotic sister chromatid separation
Parent terms: is a regulation of mitotic sister chromatid separation; is a positive regulation of chromosome separation
Regulates: positively regulates mitotic sister chromatid separation
Child terms with annotated genes: positive regulation of mitotic metaphase/anaphase transition (8); positive regulation of mitotic sister chromatid arm separation (1)
Aspect: biological process
Evidence codes: IEA electronic annotation

Genes annotated directly (2):
- CAGL0D03564g: acts upstream of or within, IEA
- CAGL0L09823g: acts upstream of or within, IEA

Further genes annotated to more specific terms (8):
- CAGL0E04752g
- CAGL0E05720g
- CAGL0F01397g
- CAGL0H07535g
- CAGL0I07029g
- CAGL0J11638g
- CAGL0K06699g
- GLC7 (type 1 serine/threonine-protein phosphatase catalytic subunit GLC7)
